Organism: Xenopus tropicalis
Source: Gene Ontology annotations
Aspect: molecular function
Evidence codes: IBA biological aspect of ancestor

Genes annotated directly: enables, IBA (4):
slc12a3, slc12a3l, slc12a1, slc12a2

GO term: sodium:potassium:chloride symporter activity
Enables the transfer of a solute or solutes from one side of a membrane to the other according to the reaction: Na+(out) + K+(out) + Cl-(out) = Na+(in) + K+(in) + Cl-(in).
Identifier: GO:0008511
Synonyms: sodium/potassium/chloride symporter activity
Parent terms: is a potassium:sodium symporter activity; is a sodium:chloride symporter activity; is a potassium:chloride symporter activity
